Transcription factor: ZNF202 (zinc finger protein 202)
Species: Homo sapiens
Database: ChEA3 tissue library, skin
Content: genes co-expressed with the factor in samples of this tissue

Co-expressed genes (300):
HTR7, SINHCAF, CBX2, PCDHA11, FAM169A, USP10, SEPHS1, JPT2, CAMKV, IGF2BP3, KDM1A, IGF2BP1, RCOR2, USP44, RASL11B, ILF3, MARS2, PDE9A, CELSR3, TWNK, TRAF4, SMARCD1, ZBED4, SALL2, CEP85,
PCDHAC1, PHF21B, URB2, POLR3G, RCC2, ORC1, MASTL, RBM12, FGFBP3, PFAS, PROSER1, AKAP1, EPHA1, KNOP1, LIN28B, PDZD4, KLHL23, SLC16A1, CCNJ, LRRN1, ARVCF, AGPAT5, ADD2, CALB1, CD24,
XPO5, BCL9, ITLN2, RP11-114H24.2, ETV4, STRBP, NAT10, NKAIN1, NASP, SALL4, KIF5C, ANP32A, ARID3B, AC024162.2, NUP205, CENPVL1, RP11-141O19.1, HNRNPC, PELP1, JPH1, TENM3, TRIM71, STK26, MCRIP2P1, CEBPZ,
RBM38, TCF3, CHST4, JARID2, RP11-667M19.9, TRIM28, LSM14B, RFWD3, RP11-209D20.2, PATZ1, PSIP1, BUB1B, YBX2, OGDHL, ZBTB45P1, UNG, LIN28A, AGPAT4, MSH2, RP5-862P8.2, ACVR2B, NUTM1, TAFA4, RIMS4, ANKRD33,
ZNF887P, DSCC1, UNC5D, FAM131B, RP11-268I9.4, PHC1, N4BP3, SLC45A3, SYT6, ZNF204P, MEX3A, GAL3ST3, KCNQ2, VRTN, KBTBD8, CDCA7, BEND4, TRIM24, CAD, CACNG5, AC124312.1, TUBB2B, ZIC2, DKC1, CRIP3,
ZIC3, KIF1A, TTLL4, SMPDL3B, CTD-2561J22.2, SRSF1, RRP1B, PRSS44P, SCAMP5, CNMD, PROKR1, L1TD1, PCDHA12, PAWR, QSOX2, PROKR2, B4GALNT4, HIC2, BNIP3P9, CNTNAP2, CENPH, DEPDC1B, VWDE, TICRR, PODXL,
F11R, ANOS1, C16orf96, KIRREL2, TMEM178B, LAPTM4B, AZIN1, BEND3, ZNF732, HOMER1, ZNF496, GTF3C2, XPO1, DNMT3B, TUNAR, ZNF695, TDRP, RP1-302G2.5, PXT1, FRAT2, PRMT1, LIG3, ERVMER34-1, CECR2, HS3ST5,
TMEFF1, SAP130, SPINDOC, CRIPTO, MEX3C, PDCD11, GPC4, TMEM132B, OTX2, RP11-420K14.3, MSH6, FUBP3, SMARCC1, SYNGAP1, PDYN, SLC7A3, GRID2, CDC25A, AOC2, PROM1, ZNF589, ZIC5, ZBTB39, HNRNPL, HDAC2,
NR6A1, MSANTD3-TMEFF1, NDC1, ZSCAN10, PHC1P1, DHX34, ZFP42, NMRK2, HRH3, ZMYND19, CDC6, TTC9, ENTREP2, KLHDC7A, CRABP1, UNC13A, XPR1, PPP1R26, GOLGA2P7, CYP2A13, NXPH2, GABRQ, CRYGEP, LRRC3B, TDRKH,
MARS1, ZDHHC22, MDC1, SLC4A11, LARGE2, HNRNPAB, MAGEL2, FZD5, DHX15, CHERP, CBS, SNRPA, HYOU1, JPH4, G3BP2, CCNJL, HSPD1, ARHGAP19, ANAPC1, PLS1, KLKB1, PPRC1, HIRA, SNAPC4, ANKRD18CP,
STK35, ZNF48, SMARCA4, LMNB1, CRMP1, NOLC1, NLN, PODXL2, SSRP1, GEMIN5, RIMKLB, PPM1G, DDX31, MCMBP, JPH3, UBE2I, TTI1, PAICS, GABRA5, ZDHHC19, LSR, CLDN6, MMP25, ALPL, TRAP1,
TERF1, NLE1, NLGN3, LRFN2, DISP3, KRTAP15-1, COL26A1, RP11-431K24.2, IPO5, NUP160, SCN4A, DHRS13, SLC37A4, GPR19, NOP2, PRSS50, NKX1-2, CCDC177, DPPA4, PTBP1, ANKRD13B, PPM1E, AHCY, LPCAT1, TNNI3
